# positive regulation of hair follicle cell proliferation

Organism: Rattus norvegicus
Source: Gene Ontology annotations
Aspect: biological process
Evidence codes: IEA electronic annotation; ISO sequence orthology

Any process that activates or increases the rate or extent of hair follicle cell proliferation.

Genes annotated directly (1):
- Fgf10 (fibroblast growth factor 10): involved in, IEA; ISO

Identifier: GO:0071338
Synonyms: up regulation of hair follicle cell proliferation; up-regulation of hair follicle cell proliferation; upregulation of hair follicle cell proliferation
Parent terms: is a positive regulation of cell population proliferation; is a regulation of hair follicle cell proliferation
Regulates: positively regulates hair follicle cell proliferation
